newborn respiratory distress syndrome
Rattus norvegicus, Rat Genome Database disease ontology annotations

A respiratory failure that is characterized by deficiency of the surfactant coating the inner surface of the lungs, by failure of the lungs to expand and contract properly during breathing with resulting collapse, and by the accumulation of a protein-containing film lining the alveoli and their ducts.

Identifier: DOID:12716
Synonyms: NEONATAL RESPIRATORY DISTRESS; Neonatal Respiratory Distress Syndrome; pulmonary hypoperfusion syndrome of newborn; respiratory distress syndrome of newborn
Parent terms: is a respiratory failure; is a lung disease; is a Premature Infant Diseases
Child terms with annotated genes: autosomal recessive distal hereditary motor neuronopathy 1 (1); Hyaline Membrane Disease (5); CHITAYAT SYNDROME (1); Brain-Lung-Thyroid Syndrome (1)
Evidence codes: IEP expression pattern; ISO sequence orthology; ISS sequence or structural similarity

Genes annotated directly (88):
- Fgfr2 (fibroblast growth factor receptor 2): ISO from ClinVar PMID:10067911
- Pigq (phosphatidylinositol glycan anchor biosynthesis, class Q): ISO from ClinVar PMID:16199547
- Nsd1 (nuclear receptor binding SET domain protein 1): ISO from ClinVar PMID:25741868
- Champ1 (chromosome alignment maintaining phosphoprotein 1): ISO from ClinVar PMID:25741868
- Sftpb (surfactant protein B): IEP PMID:11504697; ISO PMID:12490037; ISO PMID:18353230; 1 more | susceptibility, ISO PMID:11063734; ISO PMID:12424586
- Efl1 (elongation factor like GTPase 1): ISO from ClinVar PMID:25741868
- Scnn1b (sodium channel epithelial 1 subunit beta): ISO PMID:19719801
- Gnas (GNAS complex locus): ISO from ClinVar PMID:11600516
- Gamt (guanidinoacetate N-methyltransferase): ISO from ClinVar PMID:15108290
- Tbck (TBC1 domain containing kinase): ISO from ClinVar PMID:16199547
- Nf1 (neurofibromin 1): ISO from ClinVar PMID:17576681
- Amer1 (APC membrane recruitment protein 1): ISO from ClinVar PMID:25741868
- Hsd17b10 (hydroxysteroid (17-beta) dehydrogenase 10): ISO from ClinVar PMID:25741868
- Adcy9 (adenylate cyclase 9): treatment, ISO PMID:22445700
- Piezo2 (piezo-type mechanosensitive ion channel component 2): ISO from ClinVar PMID:25741868
- Hesx1 (HESX homeobox 1): ISO from ClinVar PMID:19093031
- Rps6ka3 (ribosomal protein S6 kinase A3): ISO from ClinVar PMID:25741868
- Epg5 (ectopic P-granules 5 autophagy tethering factor): ISO from ClinVar PMID:25741868
- Scn2a (sodium voltage-gated channel alpha subunit 2): ISO from ClinVar PMID:23935176
- Epas1 (endothelial PAS domain protein 1): ISS from MouseDO
- Tmem67 (transmembrane protein 67): ISO from ClinVar PMID:19574260
- Cc2d1a (coiled-coil and C2 domain containing 1A): ISO from ClinVar PMID:25741868
- Kmt2a (lysine methyltransferase 2A): ISO from ClinVar PMID:25741868
- Raf1 (Raf-1 proto-oncogene, serine/threonine kinase): ISO from ClinVar PMID:24033266
- Armc9 (armadillo repeat containing 9): ISO from ClinVar PMID:25741868
- Hmox1 (heme oxygenase 1): ISO PMID:18301921
- Flna (filamin A): ISO from ClinVar PMID:25741868
- Lama2 (laminin subunit alpha 2): ISO from ClinVar PMID:18700894
- Afg3l2 (AFG3 like matrix AAA peptidase subunit 2): ISO from ClinVar PMID:20725928
- Dpagt1 (dolichyl-phosphate N-acetylglucosaminephosphotransferase 1): ISO from ClinVar PMID:22742743
- Slc12a2 (solute carrier family 12 member 2): ISO from ClinVar PMID:25741868
- Pdcd10 (programmed cell death 10): ISO from ClinVar PMID:15543491
- H1f4 (H1.4 linker histone, cluster member): ISO from ClinVar PMID:25741868
- Mif (macrophage migration inhibitory factor): ISO PMID:18097062
- Sftpd (surfactant protein D): IEP PMID:11504697 | susceptibility, ISO PMID:17524024
- Tsc2 (TSC complex subunit 2): ISO from ClinVar PMID:18792920
- Scnn1a (sodium channel epithelial 1 subunit alpha): susceptibility, ISO PMID:26611714
- Cat (catalase): susceptibility, ISO PMID:22574884
- Pex1 (peroxisomal biogenesis factor 1): ISO from ClinVar PMID:10447258
- Ctnna1 (catenin alpha 1): ISO from ClinVar PMID:25741868
- Pura (purine rich element binding protein A): ISO from ClinVar PMID:25741868
- Magel2 (MAGE family member L2): ISO from ClinVar PMID:25473036
- Alg1 (ALG1, chitobiosyldiphosphodolichol beta-mannosyltransferase): ISO from ClinVar PMID:17576681
- Fbn1 (fibrillin 1): ISO from ClinVar PMID:25741868
- Vegfa (vascular endothelial growth factor A): ISS from MouseDO
- Abca3 (ATP binding cassette subfamily A member 3): ISO PMID:22068586 | susceptibility, ISO PMID:26522252
- Dync2h1 (dynein cytoplasmic 2 heavy chain 1): ISO from ClinVar PMID:25741868
- Nprl2 (NPR2-like, GATOR1 complex subunit): ISO from ClinVar PMID:25741868
- Surf1 (SURF1, cytochrome c oxidase assembly factor): ISO from ClinVar PMID:28492532
- Ppfia3 (PPFI scaffold protein A3): ISO from ClinVar PMID:25741868
- Sftpa1 (surfactant protein A1): IEP PMID:11504697 | susceptibility, ISO PMID:11063734
- Nsd2 (nuclear receptor binding SET domain protein 2): ISO from ClinVar PMID:25741868
- Ccdc39 (coiled-coil domain 39 molecular ruler complex subunit): ISO from ClinVar PMID:16199547
- Ptpn11 (protein tyrosine phosphatase, non-receptor type 11): ISO from ClinVar PMID:11704759
- Stxbp1 (syntaxin binding protein 1): ISO from ClinVar PMID:18414213
- Mybpc1 (myosin binding protein C1): ISO from ClinVar PMID:25741868
- Fxr1 (FMR1 autosomal homolog 1): ISO from ClinVar PMID:25741868
- Icam1 (intercellular adhesion molecule 1): IEP PMID:19837405; ISO PMID:20888423
- Megf10 (multiple EGF-like domains 10): ISO from CTD PMID:22101682
- Dok7 (docking protein 7): ISO from ClinVar PMID:16917026
- Lztr1 (leucine zipper like post translational regulator 1): ISO from ClinVar PMID:24362817
- Sftpc (surfactant protein C): IEP PMID:11504697; ISO from ClinVar PMID:25741868; ISO PMID:7537464
- Bckdk (branched chain ketoacid dehydrogenase kinase): ISO from ClinVar PMID:25741868
- Ndst1 (N-deacetylase and N-sulfotransferase 1): ISS from MouseDO
- Cdk13 (cyclin-dependent kinase 13): ISO from ClinVar PMID:25741868
- Cntnap1 (contactin associated protein 1): ISO from ClinVar PMID:25741868
- Ehmt1 (euchromatic histone lysine methyltransferase 1): ISO from ClinVar PMID:25741868
- Por (cytochrome p450 oxidoreductase): ISO from ClinVar PMID:14758361
- Vars2 (valyl-tRNA synthetase 2, mitochondrial): ISO from ClinVar PMID:25741868
- Col2a1 (collagen type II alpha 1 chain): ISO from ClinVar PMID:25741868
- Col4a5 (collagen type IV alpha 5 chain): ISO from ClinVar PMID:10094548
- Auts2 (activator of transcription and developmental regulator AUTS2): ISO from ClinVar PMID:25741868
- Tnnt2 (troponin T2, cardiac type): ISO from CTD PMID:10789933
- Nipbl (NIPBL, cohesin loading factor): ISO from ClinVar PMID:25741868
- Atp7a (ATPase copper transporting alpha): ISO from ClinVar PMID:18414213
- Npsr1 (neuropeptide S receptor 1): ISO PMID:16938805
- Sod1 (superoxide dismutase 1): susceptibility, ISO PMID:22574884
- Dyrk1a (dual specificity tyrosine phosphorylation regulated kinase 1A): ISO from ClinVar PMID:25741868
- Mbl2 (mannose binding lectin 2): disease progression, ISO PMID:25879044
- Hmbs (hydroxymethylbilane synthase): ISO from ClinVar PMID:11013452
- Brat1 (BRCA1-associated ATM activator 1): ISO from ClinVar PMID:22279524
- Ugp2 (UDP-glucose pyrophosphorylase 2): ISO from ClinVar PMID:25741868
- Clcn5 (Cl-/H+ antiporter 5): ISO from ClinVar PMID:15895257
- Capn1 (calpain 1): ISO from ClinVar PMID:17576681
- Trip11 (thyroid hormone receptor interactor 11): ISO from ClinVar PMID:25741868
- Ube3b (ubiquitin protein ligase E3B): ISO from ClinVar PMID:23687348
- Nalcn (sodium leak channel, non-selective): ISO from ClinVar PMID:25683120
- Nfix (nuclear factor I X): ISO from ClinVar PMID:25741868

Genes annotated directly: ISO from ClinVar (8):
- Aff2 (ALF transcription elongation factor 2)
- Asxl3 (ASXL transcriptional regulator 3)
- Camk2b (calcium/calmodulin-dependent protein kinase II beta)
- Prps1 (phosphoribosyl pyrophosphate synthetase 1)
- Snrnp200 (small nuclear ribonucleoprotein U5 subunit 200)
- Stat1 (signal transducer and activator of transcription 1)
- Supt5h (SPT5 homolog, DSIF elongation factor subunit)
- Znf865 (zinc finger protein 865)

Further genes annotated to more specific terms (5):
Erf, Hspg2, Ighmbp2, Nkx2-1, Serpine1
